# GOBP_PHOSPHOLIPASE_C_ACTIVATING_TACHYKININ_RECEPTOR_SIGNALING_PATHWAY

Organism: Mus musculus
Source: MSigDB 2026.2.Mm, GO biological process

phospholipase C-activating tachykinin receptor signaling pathway

Members (6):
- Gnaq (guanine nucleotide binding protein, alpha q polypeptide)
- Tac1 (tachykinin 1)
- Tac2 (tachykinin 2)
- Tacr1 (tachykinin receptor 1)
- Tacr2 (tachykinin receptor 2)
- Tacr3 (tachykinin receptor 3)

Exact source: GO:0007209
